Set: Ghrelin Influence on Insulin Secretion (Hypothesis)
Species: Homo sapiens
Database: Enrichr library Elsevier Pathway Collection
Set type: genes taking part in a curated pathway
Resource: http://www.transgene.ru/disease-pathways/

Genes (12):
- GCG (glucagon)
- GHRL (ghrelin and obestatin prepropeptide)
- GHSR (growth hormone secretagogue receptor)
- GNAI1 (G protein subunit alpha i1)
- INS (insulin)
- MBOAT4 (membrane bound ghrelin O-acyltransferase MBOAT4)
- PTPRN2 (protein tyrosine phosphatase receptor type N2)
- RASGRF1 (Ras protein specific guanine nucleotide releasing factor 1)
- SST (somatostatin)
- SSTR2 (somatostatin receptor 2)
- SSTR5 (somatostatin receptor 5)
- UCP2 (uncoupling protein 2)
